microRNA set: maintenance of blood vessel diameter homeostasis by renin-angiotensin (GO:0002034)
Species: Mus musculus
Database: miEAA, GO Annotations indirect mature

microRNAs (9):
- mmu-miR-105
- mmu-miR-1251-5p
- mmu-miR-1927
- mmu-miR-290a-3p
- mmu-miR-292a-3p
- mmu-miR-3065-5p
- mmu-miR-344f-3p
- mmu-miR-467a-5p
- mmu-miR-881-3p
